visual perception
Sus scrofa, Gene Ontology annotations

The series of events required for an organism to receive a visual stimulus, convert it to a molecular signal, and recognize and characterize the signal. Visual stimuli are detected in the form of photons and are processed to form an image.

Identifier: GO:0007601
Synonyms: sense of sight; sensory visual perception; vision
Parent terms: is a sensory perception of light stimulus
Child terms with annotated genes: detection of light stimulus involved in visual perception (10)
Aspect: biological process
Evidence codes: IBA biological aspect of ancestor; IEA electronic annotation

Genes annotated directly: involved in, IBA (14):
- ADGRV1 (adhesion G protein-coupled receptor V1)
- CABP5 (calcium binding protein 5)
- CRYBA1 (crystallin beta A1)
- CRYBA2 (crystallin beta A2)
- CRYBB1 (crystallin beta B1)
- CRYBB2 (crystallin beta B2)
- CRYBB3 (crystallin beta B3)
- CRYBG3 (crystallin beta-gamma domain containing 3)
- CRYGN (crystallin gamma N)
- CRYGS (crystallin gamma S)
- LOC100154892 (gamma-crystallin F)
- LOC100156107 (gamma-crystallin B)
- LOC100522220 (gamma-crystallin F)
- NXNL2 (nucleoredoxin like 2)

Genes annotated directly: involved in, IBA; IEA (6):
- CABP4 (calcium binding protein 4)
- CRYGC
- CRYGD
- GUCA1A (guanylate cyclase activator 1A)
- GUCA1B (guanylate cyclase activator 1B)
- PDE6C (phosphodiesterase 6C)

Genes annotated directly: involved in, IEA (43):
- ABCA4 (ATP binding cassette subfamily A member 4)
- ATF6 (activating transcription factor 6)
- BBS2 (Bardet-Biedl syndrome 2)
- CACNA1F (calcium voltage-gated channel subunit alpha1 F)
- CNGA3 (cyclic nucleotide gated channel subunit alpha 3)
- CNGB3 (cyclic nucleotide gated channel subunit beta 3)
- COL11A1 (collagen type XI alpha 1 chain)
- COL1A1 (collagen type I alpha 1 chain)
- CRYAA (crystallin alpha A)
- CRYBA4 (crystallin beta A4)
- DRAM2 (DNA damage regulated autophagy modulator 2)
- GNAT1 (G protein subunit alpha transducin 1)
- GPR179 (G protein-coupled receptor 179)
- GRK1 (G protein-coupled receptor kinase 1)
- IMPG1 (interphotoreceptor matrix proteoglycan 1)
- IMPG2 (interphotoreceptor matrix proteoglycan 2)
- KCNK9 (potassium two pore domain channel subfamily K member 9)
- LOC106508274 (outer mitochondrial membrane lipid metabolism regulator OPA3)
- MYO7A (myosin VIIA)
- NYX (nyctalopin)
- OPN1LW (opsin 1, long wave sensitive)
- OPN1SW (opsin 1, short wave sensitive)
- OPN4 (opsin 4)
- OPN5 (opsin 5)
- PDE6A (phosphodiesterase 6A)
- PDE6B (phosphodiesterase 6B)
- PDE6D (phosphodiesterase 6D)
- PDE6G (phosphodiesterase 6G)
- PDE6H (phosphodiesterase 6H)
- PRPH2 (peripherin 2)
- RD3 (RD3 regulator of GUCY2D)
- RDH11 (retinol dehydrogenase 11)
- RDH12 (retinol dehydrogenase 12)
- RGR (retinal G protein coupled receptor)
- RHO (rhodopsin)
- ROM1 (retinal outer segment membrane protein 1)
- RRH (retinal pigment epithelium-derived rhodopsin homolog)
- RS1 (retinoschisin 1)
- SLC24A1 (solute carrier family 24 member 1)
- SLC4A10 (solute carrier family 4 member 10)
- TH (tyrosine hydroxylase)
- TRPM1 (transient receptor potential cation channel subfamily M member 1)
- WFS1 (wolframin ER transmembrane glycoprotein)

Further genes annotated to more specific terms (8):
CACNA2D4, CCDC66, CEP250, GNAT3, GRM6, RGS9BP, RPE65, TULP1
